Tracheoesophageal Fistula
Homo sapiens, DisGeNET, all sources

UMLS: C0040588
Class: Anatomical Abnormality

Score 0.3 or more (1):
PCSK5

Score 0.1 to 0.3 (74):
BMP4, FGFR2, FOXF1, BRCA1, BRCA2, CYBA, CYBB, DKC1, ELN, ERCC4, FANCA, FANCC, FANCD2, FANCE, FANCB, FANCF, FANCG, FBN2, FGFR1, GTF2I, HOXD13, LIMK1, MYCN, NCF2, NCF4,
NOTCH3, OTX2, PARN, PDGFRB, RAD51, RAD51C, RET, RFC2, SOX2, SOX3, TCOF1, TERC, TERT, CLIP2, WNT7A, XRCC2, ZIC3, ITGA8, HESX1, BAZ1B, POLR1C, GTF2IRD1, SEMA3E, ARNT2, MAD2L2,
SPECC1L, TINF2, FGF20, TBL2, UBE2T, POLR1D, RTEL1, FANCL, WRAP53, RFWD3, FANCI, NOP10, CHD7, NHP2, FANCM, CYBC1, USB1, PALB2, GREB1L, CTC1, BRIP1, SLX4, PROKR2, NCF1

Score below 0.1, mostly text-mined (5):
- TEF (TEF transcription factor, PAR bZIP family member)
- SHH (sonic hedgehog signaling molecule)
- VCP (valosin containing protein)
- NOG (noggin)
- MTG2 (mitochondrial ribosome associated GTPase 2)
